Compound: PD081863
Species: Homo sapiens
Database: Probes & Drugs

Targets (5):
- CACNA1C (calcium voltage-gated channel subunit alpha1 C): biochemical pActivity 5.57
- CACNA1D (calcium voltage-gated channel subunit alpha1 D): biochemical pActivity 5.57
- CACNA1F (calcium voltage-gated channel subunit alpha1 F): biochemical pActivity 5.57
- CACNA1S (calcium voltage-gated channel subunit alpha1 S): biochemical pActivity 5.57
- CCR5 (C-C motif chemokine receptor 5): biochemical pActivity 10.0; cellular pActivity 10.0
